Organism: Homo sapiens
Source: Harmonizome dataset DisGeNET Gene-Disease Associations
Set type: disease
Association: gene-disease associations curated from genetic association studies
Measurement: genetic association by data aggregation from genome-wide association and other genetic association studies

Genes (11):
PIK3R1, CD40LG, REL, FCER2, AICDA, MRC1, IKBKG, CHI3L1, CD40, UNG, IL2

Gene set: Hyperimmunoglobulin Syndrome
Link: https://www.disgenet.org/browser/0/1/0/C1334069
